Gene set: periventricular stratum of r3Lim
Species: Mus musculus (genes given as human orthologs)
Database: Harmonizome dataset Allen Brain Atlas Adult Mouse Brain Tissue Gene Expression Profiles
Set type: tissue
Association: gene-tissue associations by differential expression of gene across tissues
Measurement: gene expression by in situ hybridization

High expression (573):
VLDLR, SARAF, SOX5, DPP7, DBH, OVGP1, GLRA2, SYCP2, GPX2, DMRTA1, RAB33B, IFT43, SV2A, STX17, CA5A, CEPT1, CYB561, SHOC2, CRIPT, ZNF397, CAND1, COL9A2, ATAD3A, OR6F1, PARN,
COBLL1, TMEM61, RP2, SRSF9, ATG2B, TRMT112, APMAP, CHRNA1, ADPRM, MIEF1, TADA2B, ATP13A2, WASHC5, RABGAP1, CRIP3, PRKAR2A, AKR1B1, SLC6A2, CFLAR, MTRF1L, PM20D1, GLB1, PRKDC, DFFB, EIF3K,
PRDM11, COX7B, RLN3, OSGIN2, REL, LIPT2, USP39, MINAR2, NT5C3B, MAST2, TAB3, SLC31A1, TCN2, NELFB, TC2N, WRAP53, ACY3, NPLOC4, DSTYK, PRKAR1B, HADHB, BATF, BBOF1, CBFB, LOC728392,
METTL15, NDC1, SOSTDC1, TMED10, NDUFA7, ODAM, LGALS2, NMNAT1, FEM1B, PCDHGA3, AP1G1, NHLH2, EYA2, CST3, KPNB1, TMEM165, FNDC8, ZNF142, SDK1, BLOC1S1, FRMPD1, MOCS2, SLC35G2, TRPM7, SPTSSA,
SGO1, BMP6, AP3M1, TMED3, C6orf118, BTBD7, KRT18, ATG2A, USP29, SDAD1, SLC28A3, JAG2, GTF2E1, HCRTR1, EEF1A1, DPYSL2, COL11A2, HM13, TSPAN32, FLII, SF3B2, CLPTM1, RRAGA, PLIN2, ONECUT1,
SC5D, C1QB, FBXO33, TRMT2B, COG5, ZEB1, ALKBH5, SMAD9, RSPH14, CAPN15, KLHL9, CACYBP, PHOX2A, PMEPA1, NSG1, MEA1, FAN1, COPRS, GRIP1, TMEM192, EIF1AX, GABPB1, KDM4D, NAGK, RAB7A,
VAMP4, RPS16, KLHL27, PSMB6, IGFBP2, SCAP, MAOA, ZNF275, CLINT1, BOLA1, S100A13, LEMD3, TMX2, LRRC47, ING3, EMX2, CRAMP1, PIM2, ANKS3, MID1, TRIM66, PBDC1, MSGN1, LAMB1, TYMP,
MUL1, TMEM72, PKD2L1, FAM216B, FBXL2, TAFA5, AGR3, SNTB1, CLDN1, SLC25A39, PGPEP1L, PGM3, PDIA6, IBTK, TRAPPC8, RIT2, KLHL38, PREP, CREBL2, RAC3, TCAIM, SLC23A3, TFF3, FOXA3, TMEM87B,
AEN, CAB39L, SERPINF1, COA3, PLAC8, USP22, CLEC12B, SMPDL3A, SREBF2, GMPPA, SNX32, RAVER1, UGT1A6, CCT2, DESI2, ATP8B1, CASTOR2, TLN1, DNAH14, RFXANK, CPT1A, ATRIP, C11orf24, TMPRSS11A, TONSL,
PABIR1, ZNF112, TAFAZZIN, RALGPS1, ZWINT, RCN2, MROH9, VSIG1, NAGLU, RNF217, C14orf119, PBXIP1, RUSF1, PALM2AKAP2, CTSV, IFT22, EGFLAM, DISP1, CYP2C18, ALOX12, MOXD1, GSTO1, CCDC89, MRPL49, MRPL24,
RIDA, KNTC1, STAU2, PLEKHN1, SH3BGRL2, ZFYVE16, SLC22A17, IFT81, EVX1, KIF17, BBS5, GDAP1L1, SMARCA5, TECRL, C16orf86, ARMC6, PJA1, CLDN23, CHID1, NFE2L1, NAP1L3, GHR, ASB1, PIKFYVE, DDX21,
CYP7A1, MRPS10, FNDC5, PSMA5, MICALL2, FAF2, SELENOS, UQCRFS1, MCRIP1, ATL3, NAP1L4, TFAM, ZNF329, PIF1, GARNL3, RLIM, PSMB9, NSDHL, EMB, ZNF236, FAM162A, TXNRD1, ASB5, FAM227A, GABPA,
CSGALNACT2, GPALPP1, DGUOK, CCT5, NSD2, IFNLR1, ZFX, LRRC46, CD82, ASB14, SLC16A1, DCUN1D5, RTL5, RNF166, ZNF276, HIGD2A, ST8SIA3, OR4N5, ABHD2, CDA, RAB11A, PNKP, ITPKB, ALDH2, NEIL1,
ISCA2, HDAC3, TOR2A, CDV3, COPS6, SFXN4, NBAS, GOLGB1, DACH1, SERAC1, COX11, AMPD2, TAF6, MKRN3, PRODH2, CAND2, LIN7C, ZUP1, DDX5, RBL2, BOD1L1, SRI, WIPI2, LY6G5B, TRAF7,
STX7, CYP4F2, OLFM2, NYAP1, SS18, ATP11A, ACADL, NECAP1, SNRPB2, SNX30, NIPSNAP1, NOL7, PWWP3B, ALKBH1, SUPT4H1, SAXO4, NUCB1, CHCHD4, SPATA32, BCL9, TTN, TEX9, FRMPD4, USP20, MAVS,
CFAP206, EIF2S2, PTPN23, SLC23A2, SNAP29, LIN28B, UBXN1, THOC7, SCRN1, IGDCC4, STARD4, COMTD1, STX12, CISD1, XRRA1, C4orf51, IGSF5, PCDHB1, NTAQ1, DLK1, SALL1, RABAC1, LIMD1, CHCHD10, TNFSF13,
RIC8A, CCT7, ELOVL7, DNAI4, CHFR, MAEL, KIAA1191, CDH13, RHOA, OR51I2, GKAP1, NDUFA3, MAP2K7, UBR4, MGARP, MRPL35, SLC24A5, SUSD2, ACSL1, ATF4, SGSM2, HEXA, NPC2, CCND3, GRK2,
LARP4, DRAM1, GCNT2, GORASP2, NDRG2, SRP68, ALDH1A3, GNL3, MAP3K2, RAB3GAP2, NME2, UBE2L3, CHUK, CIAPIN1, RPL15, MGAT4B, DGAT1, TRIM7, RAB22A, CRISP1, PIRT, NMNAT2, FBXO41, TBXAS1, SH3GL1,
EGFL8, TMX3, CTNNA1, SLC4A5, CGREF1, PGCKA1, VCAM1, DPYSL5, CA14, EBPL, WLS, PRORP, DHX36, MKKS, VPS4B, ZNF35, RABEP1, POLR3K, MLLT1, FKRP, SLC35B3, XIAP, NODAL, APBA3, KRT34,
PHYKPL, BMPR2, DNAAF9, OLIG3, CCDC97, EXOC4, CLCN7, KIF3A, KRT82, IDI1, PRPF40B, KIF2A, HYOU1, DHX37, C4orf36, INSIG1, CLIC3, IGF1, TJP3, AQP11, SDHB, TRIM35, MAP4K4, ALG10, TBC1D32,
NAE1, THOC5, USP19, ABHD4, TMEM225, LMNTD2, FSTL5, TM9SF2, NAXE, FAM181B, MAST4, SEC23A, UTP3, MYO1E, ANXA7, GYG1, MOB4, NACC1, GTF2A1L, NUDCD1, GRK4, PLEKHA8, RPL35, KMT2A, TCTA,
KLHDC10, MRPL54, AVPR2, VAT1L, SELENON, PRPS2, S100A9, ACACB, FTMT, ANKS1A, CPNE3, TBC1D15, NUDT16L1, COA4, HGS, PGM1, FBXL19, SELENOO, PARP4, PTGR2, VEGFD, ZNF628, DRG2, MSMO1, QNG1,
TP53INP2, PTPRB, SMYD5, CLN8, HDAC11, GLRX3, PSMC1, AZIN2, PEX11G, MTERF3, XPO6, SURF4, IDH1, SNCG, DDX25, HGH1, HSF5, NUP54, YIPF6, HIF1A, MARCHF11, WDR77, HSPA4L

Low expression (390):
BCL2L11, AADAT, NATD1, PAN3, ZDHHC6, PRSS23, RAB27A, PLXNC1, PLA2G15, GOLT1A, LPAR4, GABRA5, ZDHHC4, AP5M1, EEFSEC, SLC66A1, APOH, SUSD6, TTC8, SMC4, PKHD1L1, PPP1R9B, DUOXA1, TMA16, SMG5,
TMEM174, ZCCHC24, ILF2, GRHL1, CDK19, NCAPH, IL2RB, PPM1D, CBX2, EIF4EBP2, APPBP2, CD5, SAA2-SAA4, ERN1, ILKAP, OR52B2, ZMAT5, ZNF623, ANKRD2, SLC35E2B, INF2, CNGA1, VPS37C, LAP3, ZSWIM1,
HTRA4, CSNK2A1, CDC20, CLCA2, PAH, TSPAN14, BCL7C, TERB1, CIMIP5, IL36B, HOXC12, CZIB, FANCD2, FGD2, ACOT12, OR1I1, RASL10A, ATF7IP2, KLHL10, NFYB, AGPAT5, LCOR, SLA2, POU4F2, SPMIP3,
HOOK2, GET3, ATP6V0C, EPN2, FOXH1, GPR155, RHEBL1, OMA1, CCDC77, DOK3, SLC41A1, GSC, MTX1, PARP9, A1CF, ICOS, ISY1-RAB43, DHFR, WNK2, GTF2E2, SYNGR4, RSPO4, RPS6KB1, ZSWIM3, HARS2,
NPAS4, GMNC, CXCL13, CD300E, THBD, NDUFB7, RNPS1, ESRP2, SCNN1A, NOC2L, RNPC3, CDH19, FEM1A, KNG1, POLR2H, HEATR1, SP6, RLBP1, SLC38A11, SYTL4, C19orf25, FUBP1, MAIP1, TENM4, METAP2,
ICAM2, ARHGEF25, COL12A1, CCHCR1, KIF2C, CINP, NADSYN1, ERBB2, SLC68A1, NUMB, RAD54B, MPZL2, ZNF22, GSTA3, ZNF148, COL7A1, EMG1, PLSCR1, ECSIT, BTBD3, MICAL1, HSD3B7, APOBEC3B, CCDC154, CD53,
PLEKHG5, AVPI1, WDR36, VRK2, MFAP2, TIPIN, ADAM10, MAN1C1, TEX55, HORMAD2, DTD2, TMEM100, LRRC40, NEURL3, RARS1, DERL2, OPLAH, OPRD1, DLG1, RBM39, LRRC30, SSRP1, RETN, MAJIN, DHRS11,
DCTPP1, GPN2, EIF2AK3, PRSS45P, CCR5, NHP2, RP1L1, SORT1, EXTL3, PDE6A, SERPINA1, HIVEP2, PRKAG2, TBX6, POLR3H, SGCE, MPP3, GARIN5B, CARD11, LOXL4, LDLRAP1, TMEM121B, TSGA10IP, BTBD2, MBNL2,
OTUD6A, SPTBN4, H2AC15, RMDN2, DHTKD1, CCNT2, RCC1, TDP1, CLCA1, G6PC2, ANGPT2, SLC25A41, LIPG, OR8H1, NCOA2, KRT1, TMEM144, SQOR, XRN2, ARG1, CHST6, NFU1, PELI1, SOWAHD, KRT15,
TLR1, PRMT2IP, RETREG1, SH3TC2, OR11L1, SBSN, VSX1, SLC9A1, PSMB8, MISP, EHBP1, ZNF346, CRTC2, DOCK4, RBM22, DDX20, OAZ3, HTRA1, PFAS, CEP290, CRY2, AQP7, BRD3, AP5S1, CIZ1,
SKA2, OPN4, CRABP2, POLM, CPSF3, TMEM39B, SPMIP5, B4GALT3, OR9A2, SI, MMP21, EFCAB5, TNXB, ITGAM, LPAR3, SERTAD2, PROC, TUT7, CDCA5, SSTR4, BKGD, MGAT1, FGF5, RNF40, SEC22A,
NAB1, GPAT2, TOR1B, SBNO1, CPA4, MIOS, RAD51AP1, ADGRF4, MAB21L3, HSD17B1, DTYMK, CRISP2, HBS1L, C11orf68, SLC44A3, NMD3, POLE3, TMOD4, IPO13, HES5, YIPF4, GPR152, MRPL12, TEP1, CCR10,
TOMM6, SLC33A2, C5orf52, OR10P1, PHF21B, ITGB3BP, ITGB7, PRR3, TCAP, ACO1, AREG, CLDN19, ARFIP2, MTERF4, HIGD1C, ZFAND5, SMPD4, TSLIG3C, TRPC6, FRMD6, SLC6A6, B4GALT6, DPYS, ZPR1, MDFIC,
PHF23, HACD4, SFXN2, HOXB4, GRXCR1, SMC5, SLC9A2, TRIB1, FBXO47, GABRP, ITM2B, SORCS3, NUP35, SCYL3, FAHD1, ETS2, SNX3, TMEM17, TMEM202, METAP1D, UHRF1, GALR3, CDK2, HEYL, IKZF1,
GPR150, NUTF2, SYPL2, PACRGL, DMRT3, CREM, STC1, SPATA2L, KCTD19, HSPB1, FNBP4, INTS7, RFX7, CAV3, COL4A3, LHX2, AVP, C14orf39, BANP, NOL3, CEP95, FBLIM1, F2RL1, NAT14, EFCAB6,
PRKAR2B, REEP4, OSBPL6, RPUSD1, NABP2, TASOR, STAMBP, SLC12A4, FAM178B, ANGEL1, SLITRK5, RBM4B, COX10, RPAP2, GPR20
